Organism: Rattus norvegicus
Source: NCI-Nature Pathway Interaction Database, Enrichment Map gene sets
Note: members projected from human orthologs

Genes (30):
- Apaf1 (apoptotic peptidase activating factor 1)
- Bag4 (BAG cochaperone 4)
- Bcl2 (BCL2, apoptosis regulator)
- Bid (BH3 interacting domain death agonist)
- Birc3 (baculoviral IAP repeat-containing 3)
- Casp2 (caspase 2)
- Casp3 (caspase 3)
- Casp6 (caspase 6)
- Casp7 (caspase 7)
- Casp8 (caspase 8)
- Casp9 (caspase 9)
- Cd247 (Cd247 molecule)
- Cflar (CASP8 and FADD-like apoptosis regulator)
- Chuk (component of inhibitor of nuclear factor kappa B kinase complex)
- Cradd (CARD and death domain containing adaptor protein)
- Cycs (cytochrome c, somatic)
- Daxx (death-domain associated protein)
- Fadd (Fas associated via death domain)
- Fas (Fas cell surface death receptor)
- Faslg (Fas ligand)
- Map2k7 (mitogen activated protein kinase kinase 7)
- Map3k14 (mitogen-activated protein kinase kinase kinase 14)
- Mapk8 (mitogen-activated protein kinase 8)
- Nfkb1 (nuclear factor kappa B subunit 1)
- Nfkbia (NFKB inhibitor alpha)
- Rela (RELA proto-oncogene, NF-kB subunit)
- Ripk1 (receptor interacting serine/threonine kinase 1)
- Tnf (tumor necrosis factor)
- Tnfrsf1a (TNF receptor superfamily member 1A)
- Traf2 (Tnf receptor-associated factor 2)

Pathway: HIV-1 Nef: Negative effector of Fas and TNF-alpha
